# beta-D-galactosyl-(1->3)-N-acetyl-beta-D-galactosaminide alpha-2,3- sialyltransferase activity

Organism: Danio rerio
Source: Gene Ontology annotations
Aspect: molecular function
Evidence codes: IEA electronic annotation

Catalysis of the reaction: beta-D-galactosyl-(1->3)-N-acetyl-beta-D-galactosaminyl derivative + CMP-N-acetyl-beta-neuraminate = N-acetyl-alpha-neuraminyl-(2->3)-beta-D-galactosyl-(1->3)-N-acetyl-beta-D-galactosaminyl derivative + CMP + H+.

Genes annotated directly (2):
- st3gal1l (ST3 beta-galactoside alpha-2,3-sialyltransferase 1, like): enables, IEA
- st3gal2 (ST3 beta-galactoside alpha-2,3-sialyltransferase 2): enables, IEA

Identifier: GO:0047288
Synonyms: monosialoganglioside sialyltransferase
Parent terms: is a sialyltransferase activity
